# N-acylneuraminate-9-phosphatase activity

Organism: Xenopus tropicalis
Source: Gene Ontology annotations
Aspect: molecular function
Evidence codes: IBA biological aspect of ancestor; IEA electronic annotation

Catalysis of the reaction: N-acylneuraminate 9-phosphate + H2O = N-acylneuraminate + phosphate.

Genes annotated directly (1):
- nanp (N-acetylneuraminic acid phosphatase): enables, IEA; IBA

Identifier: GO:0050124
Parent terms: is a phosphatase activity
